Organism: Mus musculus
Source: Gene Ontology annotations
Aspect: molecular function
Evidence codes: IEA electronic annotation; ISO sequence orthology

Genes annotated directly (3):
- Necab2 (N-terminal EF-hand calcium binding protein 2): enables, IEA; ISO
- Tsnax (translin-associated factor X): enables, ISO; IEA
- Grm5: enables, ISO

GO term: A2A adenosine receptor binding
Binding to an A2A adenosine receptor.
Identifier: GO:0031687
Parent terms: is a adenosine receptor binding
